Structure: left superior vena cava
Species: Mus musculus
Database: Alliance of Genome Resources curated wild-type expression
Identifier: EMAPA:18418
Parent terms: part of superior vena cava
Aspect: anatomical structure

Genes expressed here (9):
- Gata6 (GATA binding protein 6): (TS23, immunohistochemistry) PMID:14516673; (TS21, RNA in situ) PMID:8660897
- Tbx5 (T-box 5): (TS21, RNA in situ) PMID:10373308
- Shox2 (SHOX homeobox 2): (TS21, RNA in situ) PMID:20457925
- Myh6 (myosin, heavy polypeptide 6, cardiac muscle, alpha): (TS20, RNA in situ) PMID:10679931
- Myl7 (myosin, light polypeptide 7, regulatory): (TS20, RNA in situ) PMID:10679931
- Myl4 (myosin, light polypeptide 4): (TS20, RNA in situ) PMID:10679931
- Vsnl1 (visinin-like 1): (TS22, RNA in situ) PMID:22138150; (TS24, immunohistochemistry) PMID:22138150
- Atp2a2 (ATPase, Ca++ transporting, cardiac muscle, slow twitch 2): (TS21, immunohistochemistry) PMID:12629673; (TS22, immunohistochemistry) PMID:12629673
- Acta2 (actin alpha 2, smooth muscle, aorta): (TS21, immunohistochemistry) PMID:12629673
